USP54 (Homo sapiens): relations recorded in MSigDB transcription factor motif sets

USP54 has its expression controlled by AR; FOXO4; LEF1; MAZ; MYOD1; NR3C1; PGR; PITX2; REPIN1; TCF3; TFAP4; UBP1.